Organism: Homo sapiens
Source: miEAA, NPInter mature

microRNAs (31):
hsa-miR-1244, hsa-miR-1246, hsa-miR-1266-5p, hsa-miR-1294, hsa-miR-1299, hsa-miR-1303, hsa-miR-136-3p, hsa-miR-152-3p, hsa-miR-155-3p, hsa-miR-193b-3p, hsa-miR-19a-3p, hsa-miR-19b-1-5p, hsa-miR-2114-3p, hsa-miR-3121-3p, hsa-miR-3127-5p, hsa-miR-3163, hsa-miR-33a-3p, hsa-miR-361-3p, hsa-miR-376a-5p, hsa-miR-421, hsa-miR-4261, hsa-miR-4282, hsa-miR-513a-3p, hsa-miR-544a, hsa-miR-548o-3p,
hsa-miR-573, hsa-miR-586, hsa-miR-875-3p, hsa-miR-877-3p, hsa-miR-921, hsa-miR-934

microRNA set: VCPIP1
